limb development
Homo sapiens, miEAA, miRPathDB GO Biological process mature

microRNAs (18):
- hsa-miR-128-1-5p
- hsa-miR-130a-3p
- hsa-miR-135a-5p
- hsa-miR-140-5p
- hsa-miR-144-3p
- hsa-miR-145-5p
- hsa-miR-203a-3p
- hsa-miR-204-5p
- hsa-miR-205-5p
- hsa-miR-21-5p
- hsa-miR-219a-5p
- hsa-miR-221-3p
- hsa-miR-34c-5p
- hsa-miR-424-5p
- hsa-miR-452-5p
- hsa-miR-4791
- hsa-miR-497-5p
- hsa-miR-6826-5p
